Gene set: TG(18:0/20:5(5Z,8Z,11Z,14Z,17Z)/22:4(7Z,10Z,13Z,16Z))
Species: Homo sapiens
Database: Harmonizome dataset HMDB Metabolites of Enzymes
Link: http://www.hmdb.ca/metabolites/HMDB45388
Set type: metabolite
Association: protein-metabolite associations by manual literature curation
Measurement: association by literature curation

Genes (34):
LIPC, PNPLA3, LIPA, DGAT1, CPT2, MTTP, APOA5, APOC3, LPL, CES1, MOGAT2, LIPE, APOA4, LIPG, PNLIPRP2, PLB1, MOGAT1, CEL, DGAT2, CPT1A, APOA1, CETP, MGLL, PNLIP, CPT1B,
PNPLA4, SLC27A1, APOE, PNLIPRP1, APOB, CD36, P4HB, MOGAT3, LIPF
